AKAP2 (Homo sapiens): relations recorded in curated interaction databases

AKAP2 interacts with VIRMA (BioGRID) [PMID 29507755].